GO term: tRNA N2-guanine methylation
Species: Drosophila melanogaster
Database: Gene Ontology annotations
Description: The process whereby a guanine in a tRNA is methylated at the N2 position of guanine.
Identifier: GO:0002940
Parent terms: is a tRNA methylation
Aspect: biological process
Evidence codes: IEA electronic annotation; IMP mutant phenotype

Genes annotated directly (1):
- Trm1 (tRNA methyltransferase 1): involved in, IMP PMID:33253256; IEA
